# LINC02305

Organism: Homo sapiens
Source: Enrichr library lncHUB lncRNA Co-Expression
Set type: genes whose expression correlates most with the named gene across public RNA-seq samples
Resource: https://amp.pharm.mssm.edu/lnchub/

Genes (100):
- AQP12B (aquaporin 12B)
- KIRREL2 (kirre like nephrin family adhesion molecule 2)
- AMY2B (amylase alpha 2B)
- CLPS (colipase)
- ONECUT1 (one cut homeobox 1)
- SYCN (syncollin)
- SPINK1 (serine peptidase inhibitor Kazal type 1)
- REG1B (regenerating family member 1 beta)
- CELA3B (chymotrypsin like elastase 3B)
- GPHRB (golgi pH regulator B)
- PDIA2 (protein disulfide isomerase family A member 2)
- AMY2A (amylase alpha 2A)
- ERP27 (endoplasmic reticulum protein 27)
- CTRL (chymotrypsin like)
- FBXW12 (F-box and WD repeat domain containing 12)
- DHRS12 (dehydrogenase/reductase 12)
- PRSS1 (serine protease 1)
- PLA2G1B (phospholipase A2 group IB)
- ART3 (ADP-ribosyltransferase 3 (inactive))
- SEL1L (SEL1L adaptor subunit of SYVN1 ubiquitin ligase)
- SPX (spexin hormone)
- GUCA1C (guanylate cyclase activator 1C)
- GPHA2 (glycoprotein hormone subunit alpha 2)
- CLEC19A (C-type lectin domain containing 19A)
- REG3A (regenerating family member 3 alpha)
- REG1A (regenerating family member 1 alpha)
- TCF7L1 (transcription factor 7 like 1)
- PNLIP (pancreatic lipase)
- RBPJL (recombination signal binding protein for immunoglobulin kappa J region like)
- CAMKMT (calmodulin-lysine N-methyltransferase)
- PNLIPRP1 (pancreatic lipase related protein 1)
- C10orf120 (chromosome 10 open reading frame 120)
- DIP2C-AS1 (DIP2C antisense RNA 1)
- MMP20 (matrix metallopeptidase 20)
- LMF2 (lipase maturation factor 2)
- PGBD5 (piggyBac transposable element derived 5)
- CELA2A (chymotrypsin like elastase 2A)
- TMEM52 (transmembrane protein 52)
- CELA2B (chymotrypsin like elastase 2B)
- AMY1A (amylase alpha 1A)
- BANF2 (BANF family member 2)
- IL22RA1 (interleukin 22 receptor subunit alpha 1)
- CEL (carboxyl ester lipase)
- SFRP5 (secreted frizzled related protein 5)
- ROPN1 (rhophilin associated tail protein 1)
- FLRT2 (fibronectin leucine rich transmembrane protein 2)
- GRIK1 (glutamate ionotropic receptor kainate type subunit 1)
- AQP12A (aquaporin 12A)
- NANP (N-acetylneuraminic acid phosphatase)
- FTMT (ferritin mitochondrial)
- CTRB2 (chymotrypsinogen B2)
- CMTM8 (CKLF like MARVEL transmembrane domain containing 8)
- SLC38A3 (solute carrier family 38 member 3)
- ZNF735 (zinc finger protein 735)
- KCNJ8 (potassium inwardly rectifying channel subfamily J member 8)
- CAMK2N2 (calcium/calmodulin dependent protein kinase II inhibitor 2)
- TPST2 (tyrosylprotein sulfotransferase 2)
- CASP9 (caspase 9)
- BHLHA15 (basic helix-loop-helix family member a15)
- ROPN1B (rhophilin associated tail protein 1B)
- OR4P4 (olfactory receptor family 4 subfamily P member 4)
- REG3G (regenerating family member 3 gamma)
- AMY1B (amylase alpha 1B)
- CTRB1 (chymotrypsinogen B1)
- TMED6 (transmembrane p24 trafficking protein 6)
- GPHRA (golgi pH regulator A)
- CYP7A1 (cytochrome P450 family 7 subfamily A member 1)
- AVP (arginine vasopressin)
- IKZF3 (IKAROS family zinc finger 3)
- SSR2 (signal sequence receptor subunit 2)
- PROKR2 (prokineticin receptor 2)
- SPACA7 (sperm acrosome associated 7)
- PRSS3 (serine protease 3)
- PLXNA2 (plexin A2)
- TEX11 (testis expressed 11)
- SPACA3 (sperm acrosome associated 3)
- KRTCAP2 (keratinocyte associated protein 2)
- GATM (glycine amidinotransferase)
- ERO1B (endoplasmic reticulum oxidoreductase 1 beta)
- HSFX2 (heat shock transcription factor family, X-linked 2)
- CTRC (chymotrypsin C)
- CPA2 (carboxypeptidase A2)
- IDI2 (isopentenyl-diphosphate delta isomerase 2)
- NR5A2 (nuclear receptor subfamily 5 group A member 2)
- SERPINI2 (serpin family I member 2)
- AMY1C (amylase alpha 1C)
- CUZD1 (CUB and zona pellucida like domains 1)
- CCKBR (cholecystokinin B receptor)
- CELA3A (chymotrypsin like elastase 3A)
- FKBP11 (FKBP prolyl isomerase 11)
- PRSS2 (serine protease 2)
- RCL1 (RNA terminal phosphate cyclase like 1)
- CPA1 (carboxypeptidase A1)
- PCDHB8 (protocadherin beta 8)
- CCDC110 (coiled-coil domain containing 110)
- KCNH7 (potassium voltage-gated channel subfamily H member 7)
- GP2 (glycoprotein 2)
- PTF1A (pancreas associated transcription factor 1a)
- OR4C3 (olfactory receptor family 4 subfamily C member 3)
- CLPSL1 (colipase like 1)
